# LNCAPCLONEFGC

Organism: Homo sapiens
Source: Harmonizome dataset CCLE Cell Line Gene Expression Profiles
Set type: cell line
Association: gene-cell line associations by differential expression of gene across cell lines
Measurement: gene expression by microarray

disease: carcinoma (prostate primary) (Cell Line Ontology, CLO_0007366)

High expression (587):
GLYATL1, NCAM2, SLC30A4, RLN1, NETO1, SYCE3, PPFIA2, HPN, KCNN2, FBXL17, LGALS8-AS1, LINC00161, FOLH1, SLC22A3, LOC100505797, USP9Y, EFCAB12, PEX11G, KDM6A, LUZP2, TMPRSS2, RASSF3, ZMYND12, IGIP, PRKD1,
LRRC58, SCOC, GDPD1, ERI2, MBLAC2, PPP3CA, PRKACB, DBT, LEO1, RDH11, LOC100652972, CENPN, PCDH11Y, STEAP2, CFAP69, ZNF717, ARLN, OMA1, BDP1, IDH1-AS1, EHF, BBS4, RWDD2A, LOC100507564, PRAC1,
ADAM2, DEFB132, SLC4A4, KLHL1, PEBP4, KLK3, ARHGAP6, AR, PURA, CBR3-AS1, AMD1, CCDC57, GNMT, MANEA, ARHGEF26, ABCC4, LOC100505938, AADAT, HERC3, NUP93, RLN2, IVD, ZNF471, PTCD2, TTTY15,
SLC25A33, NUDT2, ENDOD1, MYO6, RNF41, DPH6, MAOA, GPR158, NFIX, MB, LYPLAL1, MAPK6, KLK2, ALOX15, ADAM7, NKX3-1, RANBP3L, PRAC2, MCMDC2, CTBS, MPC2, ABHD2, DEGS1, C11orf65, PTGR2,
MCCC2, ARFGEF3, DDX6, FAM162A, HOXB13, PRUNE2, DHRS7, CDK19, USP54, PWAR5, URB1-DT, DNASE2B, TRIM68, EDA, GTF2A1, KLK4, SYT4, NUDT12, PITPNA, FYRD1, FBXO28, MTCH2, HPR, DIO1, ROGDI,
DCTN6, LPAR3, SLC45A3, ALDH6A1, NAALADL2, BMPR1B, MMEL1, TSC2, PCCB, SAMD13, TRUB1, MTARC1, ACACA, SPON2, TLE6, SEC22C, PEG3-AS1, C16orf46, MPHOSPH9, IMPG1, OR51E1, ACSL1, C19orf48P, PLPP1, LDHD,
PPP3CA-DT, LOC100289361, GULP1, CPNE3, RIMS1, ECH1, KLK15, ELMOD2, LOH12CR2, LRBA, RASEF, DNASE1, PHF12, BNIP3, KLHL27, SYNE4, CFAP70, FECH, ABHD1, CYB5A, ZNF511, LOC100272217, DCAF6, SDHAF4, PLPP5,
LOC257396, TMEM134, DSEL, PCGEM1, STEAP1, OSCP1, ENO1-AS1, TKFC, MIA3, PEG3, UQCC2, TDRP, ZNF396, MPI, HSD17B4, RAB26, SERINC5, FAAH, AQP4-AS1, PCA3, PEX10, MME, CYP2C9, LOC100652770, CCNG2,
ETFDH, NALF2, LPAL2, MYL5, LOC100506082, SLC25A5-AS1, PLEKHH1, COXFA4L2, CERS4, CCDC78, PLGRKT, CIMIP2B, PRMT6, TXLNGY, TRAM1L1, CRIPAK, MMAA, TIMM8B, PIGP, PIAS2, LOC400654, KLHDC9, NAAA, TMEM184C, ZNF883,
ZG16B, TIGD6, SCAMP1, PHKB, KCNRG, QRICH2, FAM8A1, CAB39L, TANC1, FAM219B, CLDND2, ANK3, PLA2G5, CCDC186, UGT2B15, ARHGEF26-AS1, NME5, SAR1B, TMEM42, ERGIC1, PHAF1, INTS6-AS1, SYCP3, PLEKHB1, ZBTB16,
UQCC6, PLPP6, NEAT1, ZNF677, C1orf21, ZNF32, ZBBX, ZNF33B, PNPLA7, ACSM1, TRMT10A, EPHX2, TCAIM, DTWD2, BLOC1S6, NUPR1, ATPAF1, ZNF460, WSB2, SMCO4, ACADVL, PLA2G2A, PGC, CDH26, CNBD1,
GK5, AUH, SFTPA2, CMC2, KLHL28, DCXR, KIR3DL1, LOC100129917, ETV1, MYBPC1, MIR29C, HINT3, OAZ3, HSD3B2, THAP6, LOC100289098, SNHG14, LOC100147773, UGT2B17, FAN1, EFHC2, ANKRA2, LOC100129620, RUNDC1, UPK3A,
AGTRAP, SETD7, C10orf95, FRMPD1, MAJIN, IFT74, CCDC83, MIR99AHG, FLJ37035, MAK, TMPRSS12, ALDOC, CYB561, C11orf71, SLITRK3, TMEM52, PDE9A, NUDT16L2P, ABCA2, COQ5, RABL3, C12orf76, TRPM4, PPCS, SMCO3,
CISD3, PLA2G12A, PIGH, STK39, CLGN, MESP1, CREBL2, ZNF546, CBY1, TMEFF2, TM7SF2, LOC100506379, IQCN, NVL, ZNF214, EFNA5, EPHA6, UTRN, CYB5D1, DUSP28, IGSF5, BROX, GATD3, STX19, RABEP2,
REPS2, CPT2, FAM174A, THNSL1, CHPT1, LOC283194, CCDC125, PEX7, RAD21-AS1, LRTOMT, SNHG9, ACSM3, HSPA1L, PRSS27, SARAF, FAM218A, ZNF780A, HSD11B2, RAC3, FAM13A-AS1, TBCEL, ZSWIM7, TMEM218, MORN4, PIK3CB,
CTBP1-DT, HEBP2, GNL3, VWF, UNKL, ACADSB, TBX3, CETN3, EPB41L4B, LOC100506530, SLC51A, ACTL10, HINT2, LOC100507599, STK36, TMEM129, THNSL2, ZNF419, AFF4, GML, ARL1, CLDN12, FBXO25, SLC10A7, ZIM2,
SIRT3, OXSM, FMC1, TTTY12, LOC401068, LOC100506125, LAMA3, PASK, ECI2, RABGGTB, NT5DC1, PACSIN1, NME3, MMP16, LPP-AS2, PABPC5, ZNF625, ACP3, ANKRD37, ZNF568, SUCLG2, CSMD1, THTPA, TMEM141, SENP8,
CSAD, SLC25A16, ECHDC2, SNAPC5, ZNF132, PCDHGB7, NUDT19, GAMT, NPRL2, GDF15, BORCS7, LOC283038, LOC339874, PRMT9, RBL2, ATP5IF1, TREX1, ZFY, CFAP263, TMEM125, MRFAP1L1, GLYATL2, GTSE1-DT, GDF9, ENPP5,
DPCD, ALG10B, EEFSEC, DMXL1, ETFA, ZNF680, NDUFAF3, TMEM187, SLC30A9, ARSG, ATP1A1-AS1, POMGNT1, SLC50A1, TSACC, MIMS2, DCAF16, AFG1L, RNF187, OR51E2, BKGD, PDHX, CLCN3, THRSP, PRKAA1, MIPOL1,
SPIC, SRR, HRH4, DNAL1, RBM24, DUSP8, CKB, LONP2, GGPS1, ZNF610, CKMT2, PGGT1B, SLC44A4, WDR5B, ECHDC3, TRPM8, HSD17B8, GRHL2, ST7-AS2, FNDC10, CWH43, TIPARP-AS1, CCNH, ATP6V0E2, MALAT1,
DDX3Y, TP53TG1, MMAB, BCDIN3D, LOC100506083, MZF1, BBS7, SLC7A13, ARG2, ZNF30, TYSND1, TMEM186, MARVELD2, TRPM2, NEIL2, SAT2, DHRS13, ECHS1, PNPLA4, UVSSA, ZNF615, FBXO9, BBS2, SELENBP1, FFAR2,
SLC25A11, CLN8, DGKQ, SLC46A1, LOC51145, PEX11A, LRIG1, CREB3L4, ZNF528, GSTZ1, INTU, SLC11A2, PCAT6, TYMSOS, GUCY1A1, LIMCH1, TRIQK, CNTD1, CHMP2A, PIGV, ZNF391, TDH, NUDT16, AK4, ZNF44,
HAGH, ZBED6, LOC554206, ZBTB10, LOC643085, ZNF470, MIR4453HG, SIL1, PHF20, MSMB, CYB5D2, PPP2R2A, MRPL30, MBOAT2, ATMIN, PTGFR, LOC100506325, HOOK2, MOAP1, TP53INP1, CDYL2, MARCHF5, DMAC1, SCMH1, SRSF8,
H2BC13, TMEM192, RPL22L1, DNAL4, MRPL41, CCDC47, NSMCE1, CCNI, MKNK2, CFAP68, AKTIP, AKR1A1

Low expression (245):
CLPTM1, DNAJB6, KRT77, AKIRIN2, ACMSD, MSH2, XRCC1, ANXA2, SLC35D1, FUNDC1, RAG2, LOC100505570, DESI2, INPP1, ANXA2P2, GPS2, DUSP11, SOS1, SH3GLB1, DHX34, NR2E3, TMEM50A, RBMS1, HIC2, RP9P,
SLC7A5, ZNF574, RND1, PIWIL2, SIGLECL1, SLF2, SMYD2, FSIP2, CCDC169, PDCL2, PPP1R1A, PRELID2, DDB1, ZBTB2, IGSF11-AS1, SMC6, GPATCH8, OPCML, SMARCD1, LOC100128751, JAK1, TMSB10, IGFN1, POU6F1, LIN28B,
PHF19, ASIP, HNRNPUL1, ADAMDEC1, CCNJ, NAB1, ITGB1BP1, KCNA10, EPO, PPP1R18, DPY19L1, LINC02078, POLR3C, SYT5, KCNV1, POGLUT3, TIPARP, IRAK1BP1, PDC, FLG, PROCA1, SERTAD2, IQGAP1, TTC31, HROB,
MAP3K7, SH3BGRL3, SLC12A4, MGAM, BFAR, EHD1, NYNRIN, IL21R, BARX1, TSPYL5, YWHAH, SPTBN1, GZMH, ADAM17, C8A, CUBN, GNE, IL20RB, SIK3, THUMPD2, ABI2, NECAP2, C20orf204, MAP6D1, NNT,
PLSCR1, AP3B1, TIMP1, ARPC2, LOC645188, NOD1, NMT1, MATK, DYRK2, PPP6R1, DEDD2, PRKD2, PIP4K2A, SULT1E1, KCNE5, IL24, ZNF22, C9, BORA, PLA2R1, ZNF281, PPP2R2B, C1GALT1, POM121L2, UBQLN3,
AGFG1, CNPY4, CD14, PLPBP, TGFBR2, SLC4A5, MEFV, FGF7, SFTA1P, VWCE, SYNE1, MAEL, CNTRL, AUP1, RGS7BP, MYO9B, KIFC3, HMG20A, MRTO4, ZFP36L2, GPR183, ANXA2P3, CTSA, TRIM17, NGFR,
KLF6, FGG, PM20D2, DNAJB8, FMNL2, CAP1, RNASE7, DMAC2, CLEC14A, NFKBIB, SLC17A2, IL36B, CSTL1, ARPP21, ZNF655, ANXA2P1, ZNF479, GPRIN1, KCND1, RASSF10, TGFB1, MGAT5B, NPFFR2, GJB6, TRAV22,
IL2, XPO1, FCHSD2, CERK, QSER1, PARP6, GRWD1, INF2, DHX57, TMEM100, GORASP2, PIANP, INS, CTDSP2, UGP2, GNAI2, PLEKHA8, OPN3, AKR1B1, DCTN1, CERCAM, ORC3, OSBPL9, ELOVL3, AP4E1,
DONSON, CCDC150, SIX3, ACTN3, PLP2, CCDC61, INSC, LINC00102, STRN, CSF2, CACNB4, PIBF1, ZGPAT, SLC16A8, CIC, TFCP2, PPP1R12C, LRWD1, HUS1B, FOXL1, CACNA1S, PPT2, STK10, ZNF575, KCNC4,
STK11IP, ETS1, RP9, EFHD2, SHANK1, RNF115, NMUR1, HP1BP3, MCUB, FSCB, TFIP11, DNAH9, SLC25A47, CCT7, ST8SIA3, UBXN2A, DMP1, GNGT1, CRIPT, CSH2
